Organism: Homo sapiens
Source: Harmonizome dataset GO Biological Process Annotations 2015
Set type: biological process

Genes (484):
ZNF385A, HRAS, TGM4, ADM2, ADRB3, EPHB2, DDO, GIP, CNP, HOXA1, AFF2, ABCA7, NPHP1, MAPK8IP2, DBH, SCT, MCHR1, FXN, SLITRK1, GPRC5B, GMFB, CIART, CALCA, GRIA1, TPGS1,
TACR2, STRA6, TMOD1, FBXL20, GLP1R, VWA1, NOVA1, SLC16A1, SLC12A5, PEX13, STAR, CREB1, ITGA3, ATP8A1, NTF4, RIN1, SPTBN4, UCN, BRAF, SERPINE2, HIPK2, ESPN, LEP, HRH1, CALB1,
NLGN4X, HEXB, FIG4, NRXN1, PBX3, GCG, THRB, GHRL, NPAS1, THBS1, FOS, AMPH, GPR88, EPS8, TMOD2, NPHP4, SHANK3, CHRNB1, ADCY8, SYNGAP1, MC4R, MECP2, STAT3, FOSL1, PYY,
NRXN3, MBD5, IDO1, C1QL1, CLN3, CELSR1, PRLH, NGF, NLGN4Y, GRM1, ARC, HOMER1, UBE2Q1, GRIK1, SRF, TANC1, MAFG, SEZ6L, HMGCR, KIRREL3, PRKAR1B, ABAT, ATP8A2, TCF15, SLC11A2,
KCNJ10, ALDH1A3, ATXN3L, PPY, GDNF, ADRB1, GABRG2, NR4A3, LSAMP, NPC1, MCOLN3, RCAN2, SIX3, LRRK2, FOXP2, FEZF2, RASGRF1, LHX8, FGF14, ITGA8, HRH2, BRS3, AGTR2, DYNLRB1, HPGDS,
SELENOP, CUX2, BBS2, DLG4, GCNT4, ZFHX2, GRM4, ABL2, ADAM22, OPRL1, APRT, WFS1, MUSK, REN, DSCAM, PAIP2, RMI1, AVP, NF1, OTOG, THRA, NLGN2, NAV2, GHSR, IGF2,
GLS, OSM, P2RX2, NPS, GRM7, CHD7, RUNX1, HTR2A, NHLH2, UCHL1, TAS2R1, CCKAR, SLITRK5, PSEN1, UBR3, EIF4EBP2, SGK1, VPS13A, ASIP, DAB1, TRPV1, SCN9A, OPRK1, AHCY, APP,
NPY, SNCG, GNAQ, ABHD12, CHRNA5, GBX1, PDE4D, HOMER2, SLC24A2, SORCS3, CHRNB4, GIT2, AGRP, GNB1L, UCK2, NMU, HIF1A, ALS2, SLC1A3, FOXA2, RPS6KB1, CHAT, DBI, CNTFR, KLK8,
MRAP2, ATP1A2, HCRT, SLC18A2, EFNB3, RASD2, PITX3, GRM6, GJB4, CAMK4, BBS12, TACR1, PTPRZ1, OXT, CPEB3, MSS51, AGT, MAPT, MET, ATP1A3, PPP1R1B, FGF13, NMUR2, APBB1, CREBRF,
CSTB, ACE2, CACNA1B, NR3C1, PRKCG, SLC17A7, NCOA1, APBA2, PSEN2, SHC3, BDNF, PAFAH1B1, MEF2C, NRXN2, CHRNA4, ITPR3, EGFR, HTR1B, ADCY5, NRG1, USP46, DCDC2, ANKH, KLHL1, P2RY1,
CEND1, DRD1, MYO6, TBX1, APLP2, IAPP, BCL2, TRMT1L, AVPR1A, PREX2, SOD1, CHRNA3, FYN, ADCY1, CNR1, ARRB2, CLN8, NAGLU, NPW, EPHA4, CDK5, CACNB4, PTGS2, CCK, OPRD1,
TAC1, GPRASP3, SOBP, HOXB8, MDK, TAL1, GRIN1, RNF180, NTRK2, GRIN2B, POU4F1, NTSR1, CXCL12, HAND2, PMCH, NKX2-1, CRTC1, DRD2, TBCE, HTR6, HTT, BTG2, GALR2, AAAS, FGF12,
ZIC1, HTR2C, GM2A, VLDLR, CTNND2, BTBD9, PPT1, CACNA1C, ANXA7, OPRM1, ITGB1, PHF21A, SHANK2, OBP2B, CRHBP, JPH4, PLK2, ARCN1, ZDHHC8, PENK, NPAS3, AMFR, PTN, SPTBN2, JPH3,
PDE1B, FOXB1, VIP, HTR2B, ADAM2, CNTNAP2, GALR3, PTEN, PRNP, PARK7, SLC6A1, EGR2, VDAC1, GAA, HCRTR1, NR4A2, CPT1A, GLRB, DRD5, MTA1, CASR, USP2, BCHE, NEGR1, NTAN1,
MKKS, RELN, MYO15A, PAK5, IL1RN, GPI, PRKAR2B, ASTN1, TH, SLC6A4, HELT, KCNAB1, ETV1, SERPINF1, GABRA5, SLC6A3, ATAD1, NPY1R, FEN1, ATG7, GLRA1, CNTN2, PJA2, ATP2B2, BBS4,
KCNIP3, SCN1A, NRAS, NETO1, PRKCE, ADRA1B, SNCA, KRAS, PRKCZ, GAL, PRLHR, HCRTR2, CRH, ITGA5, HOXD10, APBA1, HRH3, CCKBR, CTNS, GFI1, PDE8B, TAAR5, DRD4, P2RX3, CHRNB2,
CACNA1A, SRPX2, UNC79, JUN, TRH, DNAJC9, ETV5, GRIN2A, HOXD9, STRN, GRIN2D, ADCYAP1, DMRT3, TAS2R5, HPRT1, SHANK1, NR2E1, DRD3, LRRTM1, KIT, NQO2, COMT, NTRK1, GRIK2, MTNR1A,
PLA2G6, BSX, PPP3CB, LGI4, SLURP1, ATXN1, THBS4, ATP7A, ID2, SLC1A2, RIC8A, SLITRK6, TNR, GNG7, DACH1, CCL3, DEAF1, RGS14, DMBX1, QRFP, PPARA, NEUROD2, GIGYF2, NPY5R, IFT20,
FUOM, SCN8A, HTR1A, HTRA2, DVL1, FZD9, GRM5, NPY2R, CHL1, TSPO, NLGN3, EGR1, POMK, MBD2, TP53, GRID1, CYP11A1, NPAS2, OXR1, CHST10, DERL2, MYH14, OXTR, SEZ6, DMRTA1,
S100B, CRHR1, STRBP, GNAO1, SOD2, PLCB1, PRKN, LRRN4, CARTPT

Set: behavior
The internally coordinated responses (actions or inactions) of whole living organisms (individuals or groups) to internal or external stimuli. (Gene Ontology, GO_0007610)
Link: http://amigo.geneontology.org/amigo/term/GO:0007610
